GO term: serine racemase activity
Species: Homo sapiens
Database: Gene Ontology annotations
Description: Catalysis of the reaction: L-serine = D-serine.
Identifier: GO:0030378
Parent terms: is a amino-acid racemase activity
Aspect: molecular function
Evidence codes: IBA biological aspect of ancestor; IDA direct assay; IEA electronic annotation

Genes annotated directly (1):
- SRR (serine racemase): enables, IDA PMID:11054547; IDA PMID:15193426; IDA PMID:20106978; IDA PMID:23391306; 3 more
